# GO0030262 apoptotic nuclear change

Organism: Homo sapiens
Source: miEAA, miRWalk GO mature

microRNAs (6):
hsa-miR-484, hsa-miR-215-5p, hsa-miR-21-5p, hsa-miR-92a-3p, hsa-miR-192-5p, hsa-miR-1228-3p
